growth hormone receptor signaling pathway (GO:0060396)
Homo sapiens, miEAA, GO Annotations indirect mature

microRNAs (177):
hsa-let-7a-5p, hsa-let-7c-5p, hsa-let-7e-5p, hsa-miR-101-3p, hsa-miR-103a-3p, hsa-miR-106a-5p, hsa-miR-106b-5p, hsa-miR-107, hsa-miR-1178-3p, hsa-miR-1181, hsa-miR-1202, hsa-miR-1234-3p, hsa-miR-124-3p, hsa-miR-124-5p, hsa-miR-1255a, hsa-miR-1255b-5p, hsa-miR-125a-5p, hsa-miR-125b-5p, hsa-miR-126-3p, hsa-miR-1277-5p, hsa-miR-128-3p, hsa-miR-1285-3p, hsa-miR-1288-5p, hsa-miR-130b-3p, hsa-miR-1343-3p,
hsa-miR-135a-5p, hsa-miR-137-3p, hsa-miR-138-2-3p, hsa-miR-138-5p, hsa-miR-139-3p, hsa-miR-143-3p, hsa-miR-145-5p, hsa-miR-148a-3p, hsa-miR-155-5p, hsa-miR-15a-5p, hsa-miR-15b-5p, hsa-miR-16-5p, hsa-miR-17-5p, hsa-miR-181a-5p, hsa-miR-190a-3p, hsa-miR-193a-3p, hsa-miR-194-5p, hsa-miR-195-5p, hsa-miR-200a-3p, hsa-miR-204-5p, hsa-miR-20a-5p, hsa-miR-20b-5p, hsa-miR-21-3p, hsa-miR-21-5p, hsa-miR-212-3p,
hsa-miR-216a-5p, hsa-miR-218-1-3p, hsa-miR-221-3p, hsa-miR-223-3p, hsa-miR-23a-3p, hsa-miR-23b-3p, hsa-miR-27b-5p, hsa-miR-29a-3p, hsa-miR-29b-1-5p, hsa-miR-29b-3p, hsa-miR-302a-5p, hsa-miR-3123, hsa-miR-3165, hsa-miR-3187-5p, hsa-miR-3199, hsa-miR-323a-3p, hsa-miR-329-3p, hsa-miR-335-5p, hsa-miR-337-3p, hsa-miR-340-5p, hsa-miR-362-3p, hsa-miR-3621, hsa-miR-3658, hsa-miR-365a-5p, hsa-miR-365b-5p,
hsa-miR-3691-5p, hsa-miR-371b-3p, hsa-miR-375-3p, hsa-miR-376a-3p, hsa-miR-379-5p, hsa-miR-3913-3p, hsa-miR-3915, hsa-miR-3924, hsa-miR-3928-3p, hsa-miR-3941, hsa-miR-3972, hsa-miR-410-5p, hsa-miR-424-5p, hsa-miR-4270, hsa-miR-4317, hsa-miR-4438, hsa-miR-4441, hsa-miR-448, hsa-miR-4516, hsa-miR-4524a-5p, hsa-miR-4524b-5p, hsa-miR-455-5p, hsa-miR-4643, hsa-miR-466, hsa-miR-4684-5p,
hsa-miR-4685-5p, hsa-miR-4720-3p, hsa-miR-4734, hsa-miR-4753-5p, hsa-miR-4755-3p, hsa-miR-4768-5p, hsa-miR-4778-3p, hsa-miR-4789-3p, hsa-miR-4789-5p, hsa-miR-4793-5p, hsa-miR-4796-3p, hsa-miR-4804-3p, hsa-miR-486-5p, hsa-miR-487a-3p, hsa-miR-497-5p, hsa-miR-5006-5p, hsa-miR-5007-5p, hsa-miR-500b-3p, hsa-miR-5011-5p, hsa-miR-503-5p, hsa-miR-5189-5p, hsa-miR-519a-3p, hsa-miR-519d-3p, hsa-miR-520c-3p, hsa-miR-542-3p,
hsa-miR-543, hsa-miR-544a, hsa-miR-548as-3p, hsa-miR-548n, hsa-miR-5580-3p, hsa-miR-5581-3p, hsa-miR-568, hsa-miR-5681a, hsa-miR-5692a, hsa-miR-5693, hsa-miR-603, hsa-miR-6077, hsa-miR-612, hsa-miR-618, hsa-miR-646, hsa-miR-6721-5p, hsa-miR-6742-3p, hsa-miR-6744-5p, hsa-miR-6754-5p, hsa-miR-6759-3p, hsa-miR-6760-5p, hsa-miR-6762-3p, hsa-miR-6782-3p, hsa-miR-6783-3p, hsa-miR-6789-3p,
hsa-miR-6807-5p, hsa-miR-6809-3p, hsa-miR-6833-3p, hsa-miR-6837-5p, hsa-miR-6838-5p, hsa-miR-6845-3p, hsa-miR-6852-5p, hsa-miR-6860, hsa-miR-6871-3p, hsa-miR-6872-3p, hsa-miR-6875-3p, hsa-miR-6878-5p, hsa-miR-7-5p, hsa-miR-7110-3p, hsa-miR-7113-5p, hsa-miR-7151-3p, hsa-miR-7158-5p, hsa-miR-7856-5p, hsa-miR-8052, hsa-miR-8485, hsa-miR-874-3p, hsa-miR-877-3p, hsa-miR-922, hsa-miR-924, hsa-miR-92a-3p,
hsa-miR-93-5p, hsa-miR-939-3p
